# CEP-11981

Organism: Homo sapiens
Source: Probes & Drugs

Targets (25):
- ADORA2A (adenosine A2a receptor): biochemical pActivity 6.3
- ALK (ALK receptor tyrosine kinase): biochemical pActivity 6.88
- AURKA (aurora kinase A): biochemical pActivity 7.38
- BLK (BLK proto-oncogene, Src family tyrosine kinase): inhibitor; biochemical pActivity 8.1
- BTK (Bruton tyrosine kinase): biochemical pActivity 7.03
- CHEK2 (checkpoint kinase 2): biochemical pActivity 6.85
- CHRM4 (cholinergic receptor muscarinic 4): biochemical pActivity 5.54
- CSF1R (colony stimulating factor 1 receptor): biochemical pActivity 7.11
- CSNK1A1 (casein kinase 1 alpha 1): biochemical pActivity 7.32
- CYP2C19 (cytochrome P450 family 2 subfamily C member 19): biochemical pActivity 5.05
- FGFR1 (fibroblast growth factor receptor 1): inhibitor; biochemical pActivity 7.89
- FGFR3 (fibroblast growth factor receptor 3): biochemical pActivity 7.05
- FLT1 (fms related receptor tyrosine kinase 1): inhibitor, modulator; biochemical pActivity 8.52
- FLT3 (fms related receptor tyrosine kinase 3): biochemical pActivity 7.15
- KCNH2 (potassium voltage-gated channel subfamily H member 2): cellular pActivity 4.7
- KDR (kinase insert domain receptor): inhibitor; biochemical pActivity 8.4
- MAP3K7 (mitogen-activated protein kinase kinase kinase 7): inhibitor; biochemical pActivity 7.85
- NR2C2 (nuclear receptor subfamily 2 group C member 2): biochemical pActivity 7.85
- NTRK1 (neurotrophic receptor tyrosine kinase 1): inhibitor; biochemical pActivity 8.52
- NTRK2 (neurotrophic receptor tyrosine kinase 2): inhibitor; biochemical pActivity 8.3
- PDGFRA (platelet derived growth factor receptor alpha): biochemical pActivity 6.61
- RET (ret proto-oncogene): inhibitor; biochemical pActivity 8.3
- SRC (SRC proto-oncogene, non-receptor tyrosine kinase): biochemical pActivity 7.43
- STK3 (serine/threonine kinase 3): inhibitor; biochemical pActivity 7.68
- TEK (TEK receptor tyrosine kinase): inhibitor, modulator; biochemical pActivity 7.59; cellular pActivity 7.3; drug target
